Compounds and their targets, Probes & Drugs
Organism: Homo sapiens

GW0791: RXRA (biochemical pActivity 7.64; cellular pActivity 7.4)
ISOPIMARIC ACID: RXRA (cellular pActivity 4.58); RXRB (cellular pActivity 4.5); RXRG (cellular pActivity 4.48)
Nurr1/RXR agonist 1: RXRA (cellular pActivity 6.01); RXRB (cellular pActivity 5.35); RXRG (cellular pActivity 5.47)
RXR antagonist 1: RXRA (cellular pActivity 7.07)
V-125: RXRA (cellular pActivity 7.86); RXRB (cellular pActivity 7.86); RXRG (cellular pActivity 7.86)
Tributyltin: RXRA (inhibitor)
(R)-etodolac: RXRA (modulator; drug target)
PD096214: RXRB (agonist; biochemical pActivity 6.51); RXRA (agonist; biochemical pActivity 6.78); RXRG (agonist; biochemical pActivity 5.8)
CHEMBL101661: RXRB (biochemical pActivity 7.47; cellular pActivity 7.23); RXRG (biochemical pActivity 7.46; cellular pActivity 7.37); RXRA (biochemical pActivity 7.55; cellular pActivity 7.29)
WCF-598: RXRG (binding agent; biochemical pActivity 7.87)
PD119158: RXRG (biochemical pActivity 7.38); RXRA (biochemical pActivity 7.27); RXRB (biochemical pActivity 7.24)
PD128938: RXRG (biochemical pActivity 7.86); RXRA (biochemical pActivity 7.94); RXRB (biochemical pActivity 7.63)
Pyrazolodiazepine derivative 1: RYA-R (cellular pActivity 5.17)
CHLORANTRANILIPROLE: RYR (biochemical pActivity 10.3; cellular pActivity 7.4); RYR1 (cellular pActivity 4.85)
(O10eq)-beta-alanyl-anhydro-ryanodine: RYR1 (biochemical pActivity 6.83)
PD184471: RYR1 (biochemical pActivity 6.87)
N-methyl ryanodine-succinamidate: RYR1 (biochemical pActivity 7.31)
ANHYDRORYANIDINE: RYR1 (biochemical pActivity 8.05)
PD178203: RYR1 (biochemical pActivity 8.23)
Benzyloxycarbonyl-glycylryanodine: RYR1 (biochemical pActivity 8.32)
ryanodine: RYR1 (biochemical pActivity 8.48)
(O10eq)-beta-alanylryanodine: RYR1 (biochemical pActivity 8.59)
(O10eq)-guanidino acetylryanodine: RYR1 (biochemical pActivity 8.74)
GLYCYLRYANODINE: RYR1 (biochemical pActivity 8.74)
PD178211: RYR1 (biochemical pActivity 8.96)
ryanodine: RYR1 (blocker, activator); RYR3 (activator); RYR2 (blocker, activator)
S107: RYR2 (biochemical pActivity 6.72)
ALADORIAN: RYR2 (biochemical pActivity 7.82); RYR1 (modulator)
Ent-(+)-Verticilide: RYR2 (cellular pActivity 5.72)
TMDJ-035: RYR2 (cellular pActivity 7.89)
VK-II-86: RYR2 (inhibitor; biochemical pActivity 4.77); TLR4 (cellular pActivity 4.49)
ALOXISTATIN: S (biochemical pActivity 5.9); REP (biochemical pActivity 6.12)
NSC668394: S100A4 (biochemical pActivity 4.04)
NU074381b: S100A4 (biochemical pActivity 5.89)
RGC: S100A4 (cellular pActivity 8.49)
ABR-238901: S100A9 (biochemical pActivity 5.55)
Paquinimod: S100A9 (inhibitor)
Arundic acid: S100B (modulator); ADRB3 (agonist)
Cenerimod: S1PR1 (agonist, modulator; biochemical pActivity 9.0; drug target)
amiselimod phosphate: S1PR1 (agonist; biochemical pActivity 10.5)
